# otospondylomegaepiphyseal dysplasia, autosomal dominant

Organism: Homo sapiens
Source: DISEASES (Jensen lab), knowledge channel; confidence from 1 to 5

An osteochondrodysplasia that is characterized by by autosomal dominant inheritance of mutations in the COL11A2 gene.

Genes annotated directly (1):
- COL11A2 (collagen type XI alpha 2 chain): confidence 5, MedlinePlus

Identifier: DOID:0080677
Synonyms: heterozygous OSMED; heterozygous otospondylomegaepiphyseal dysplasia; OSMEDA; Pierre Robin syndrome with fetal chondrodysplasia; Stickler syndrome nonocular type; Stickler syndrome, type 3
Parent terms: is a autosomal dominant disease; is a Stickler syndrome; is a Weissenbacher-Zweymuller syndrome
